Organism: Danio rerio
Source: Alliance of Genome Resources disease annotations
Evidence codes: IEA electronic annotation

Associated genes (7):
- tubb2 (tubulin, beta 2A class IIa): implicated via orthology, IEA based on TUB2 (Sce)
- tubb2b (tubulin, beta 2b): implicated via orthology, IEA based on TUB2 (Sce)
- tubb4ba (tubulin, beta 4B class IVba): implicated via orthology, IEA based on TUB2 (Sce)
- tubb5 (tubulin, beta 5): implicated via orthology, IEA based on TUB2 (Sce)
- zgc:65894 (zgc:65894): implicated via orthology, IEA based on TUB2 (Sce)
- tubb4bl (tubulin, beta 4B class IVb-like): implicated via orthology, IEA based on TUB2 (Sce)
- tubb4bb (tubulin, beta 4B class IVbb): implicated via orthology, IEA based on TUB2 (Sce)

Disease: complex cortical dysplasia with other brain malformations 1
A complex cortical dysplasia with other brain malformations that has material basis in autosomal dominant inheritance of heterozygous mutation in the tubulin beta 3 class III (TUBB3) gene on chromosome 16q24.3.
Identifier: DOID:0090137
Synonyms: CDCBM1; cortical dysgenesis with pontocerebellar hypoplasia due to TUBB3 mutation
Parent terms: is a autosomal dominant disease; is a complex cortical dysplasia with other brain malformations
